Organism: Caenorhabditis elegans
Source: WormEnrichr library GO Biological Process 2018
Set type: genes annotated to a Gene Ontology biological process

Genes (10):
- fos-1 (Transcription factor fos-1)
- sqv-3 (Xylosylprotein 4-beta-galactosyltransferase)
- dbl-1 (Protein dbl-1)
- sma-6 (Serine/threonine-protein kinase receptor sma-6)
- vha-1 (V-type proton ATPase 16 kDa proteolipid subunit c 1)
- vha-17 (V-type proton ATPase subunit e)
- pac-1 (GTPase-activating protein pac-1;PH domain-containing protein;Rho-GAP domain-containing protein)
- vha-12 (V-type proton ATPase subunit B 1)
- daf-4 (Cell surface receptor daf-4;Serine/threonine-protein kinase receptor;receptor protein serine/threonine kinase)
- gpc-1 (Guanine nucleotide-binding protein subunit gamma)

Gene list: regulation of anatomical structure morphogenesis (GO:0022603)
